Fused Podocyte Foot Processes MP:0008139
Mus musculus, Enrichr library MGI Mammalian Phenotype Level 4 2024

Set type: genes associated with a phenotype
Resource: http://www.informatics.jax.org/

Genes (9):
Fat1, Magi2, Mafb, Tal1, Gdnf, Gne, Adipoq, Lamb2, Nphs1
